Relations of Homo sapiens NT5C in curated interaction databases, through Pathway Commons

NT5C interacts with AAAS (BioGRID) [PMID 33961781]; ACTR8 (BioGRID) [PMID 33961781]; ANKS1A (BioGRID) [PMID 33961781]; APAF1 (BioGRID) [PMID 33961781]; APEX1 (BioGRID) [PMID 28986522]; ARAP3 (BioGRID) [PMID 33961781]; ARHGEF1 (BioGRID) [PMID 33961781]; ARPC1B (IntAct/BioGRID) [PMID 26186194, 28514442, 33961781]; ASCC3 (BioGRID) [PMID 33961781]; DISC1 (IntAct) [PMID 31413325]; FAAP20 (IntAct/BioGRID) [PMID 28514442, 33961781]; FBXO7 (BioGRID) [PMID 33961781]; FLNC (IntAct/BioGRID) [PMID 28514442, 33961781]; GPAT2 (BioGRID) [PMID 33961781]; GTF2H4 (BioGRID) [PMID 33961781]; HIKESHI (BioGRID) [PMID 33961781]; IFT140 (BioGRID) [PMID 33961781]; NCAPD2 (BioGRID) [PMID 33961781]; NCDN (BioGRID) [PMID 33961781]; NEUROG1 (BioGRID) [PMID 33961781]; NME7 (BioGRID) [PMID 33961781]; PLEKHH3 (BioGRID) [PMID 33961781]; PPIP5K1 (BioGRID) [PMID 33961781]; RAB23 (BioGRID) [PMID 33961781]; RAP1GDS1 (IntAct/BioGRID) [PMID 28514442, 33961781].
NT5C interacts with RGL3 (BioGRID) [PMID 33961781]; RIGI (BioGRID) [PMID 32513696]; RIN1 (BioGRID) [PMID 33961781]; SHKBP1 (BioGRID) [PMID 33961781]; SIRPD (IntAct/BioGRID) [PMID 28514442, 33961781]; SMG8 (BioGRID) [PMID 33961781]; TBC1D2B (BioGRID) [PMID 33961781]; TNS2 (IntAct/BioGRID) [PMID 25814554]; TRIM67 (BioGRID) [PMID 36215168]; VBP1 (BioGRID) [PMID 33961781]; VCPIP1 (BioGRID) [PMID 33961781]; VPS33A (BioGRID) [PMID 33961781]; ZNF581 (IntAct/BioGRID) [PMID 28514442, 33961781].